# GOCC_NETWORK_FORMING_COLLAGEN_TRIMER

Organism: Mus musculus
Source: MSigDB 2026.2.Mm, GO cellular component

network-forming collagen trimer

Members (9):
Col4a3, Col4a5, Col4a4, Col4a2, Col10a1, Col4a1, Col8a1, Col4a6, Col8a2

Exact source: GO:0098642
